Organism: Drosophila melanogaster
Source: Alliance of Genome Resources disease annotations
Evidence codes: IEA electronic annotation

Associated genes (2):
- Drep3 (DNA fragmentation factor-related protein 3): implicated via orthology, IEA based on CIDEC (Hsa)
- Drep1 (DNA fragmentation factor-related protein 1): implicated via orthology, IEA based on CIDEC (Hsa)

Disease: familial partial lipodystrophy type 5
A familial partial lipodystrophy characterized by autosomal recessive inheritance that has material basis in mutation in the CIDEC gene on chromosome 3p25.
Identifier: DOID:0070203
Synonyms: CIDEC-RELATED CONDITION; CIDEC-RELATED FAMILIAL PARTIAL LIPODYSTROPHY; CIDEC-related FPLD; familial partial lipodystrophy associated with CIDEC mutations; FPLD5; LIPODYSTROPHY, FAMILIAL PARTIAL, TYPE 5
Parent terms: is a familial partial lipodystrophy; is a autosomal recessive disease
